Organism: Homo sapiens
Source: miEAA, miRWalk GO mature

microRNAs (6):
- hsa-miR-124-3p
- hsa-miR-148b-3p
- hsa-miR-193b-3p
- hsa-miR-516a-3p
- hsa-miR-516a-5p
- hsa-miR-7-5p

microRNA set: GO0035860 glial cell derived neurotrophic factor receptor signaling pathway
